PMC2855202__F3
Homo sapiens, Harmonizome dataset PFOCR Pathway Figure Associations 2024

Cross-talk between the hexosamine biosynthesis pathway, O-GlcNAc modification of proteins, signaling events downstream of insulin action, and glucose-induced adipocytokine secretion (Pathway Figure Optical Character Recognition, )

Study: PMC2855202
Link: https://pfocr.wikipathways.org/figures/PMC2855202__F3.html
Set type: pathway
Association: protein-pathway associations extracted from figures in published literature
Measurement: association by literature curation

Genes (7):
- GSK3B (glycogen synthase kinase 3 beta)
- OGA (O-GlcNAcase)
- OGT (O-linked N-acetylglucosamine (GlcNAc) transferase)
- PDK1 (pyruvate dehydrogenase kinase 1)
- PTEN (phosphatase and tensin homolog)
- SP1 (Sp1 transcription factor)
- VAMP2 (vesicle associated membrane protein 2)
